dynein light intermediate chain binding
Danio rerio, Gene Ontology annotations

Binding to a light intermediate chain of the dynein complex.

Identifier: GO:0051959
Parent terms: is a protein binding
Aspect: molecular function
Evidence codes: IBA biological aspect of ancestor; IEA electronic annotation

Genes annotated directly (2):
- dnah1 (dynein, axonemal, heavy chain 1): enables, IEA; IBA
- dnah10 (dynein axonemal heavy chain 10): enables, IEA; IBA

Genes annotated directly: enables, IEA (12):
- dnah12 (dynein, axonemal, heavy chain 12)
- dnah2 (dynein, axonemal, heavy chain 2)
- dnah3 (dynein axonemal heavy chain 3)
- dnah5 (dynein, axonemal, heavy chain 5)
- dnah5l (dynein, axonemal, heavy chain 5 like)
- dnah6 (dynein, axonemal, heavy chain 6)
- dnah7 (dynein, axonemal, heavy chain 7)
- dnah9 (dynein, axonemal, heavy chain 9)
- dnah9l (dynein, axonemal, heavy polypeptide 9 like)
- dnhd1 (dynein heavy chain domain 1)
- dync2h1 (dynein cytoplasmic 2 heavy chain 1)
- si:dkey-233k19.3 (si:dkey-233k19.3)

Genes annotated directly: enables, IBA (6):
ccdc88b, ccdc88c, hook1, rilp, rilpl1, rilpl2
